Set: salivary gland cancer cell
Species: Homo sapiens
Database: Harmonizome dataset TISSUES Text-mining Tissue Protein Expression Evidence Scores
Description: Cancer of the salivary gland is a malignant tumor of the tissues that produce saliva. (BRENDA Tissue and Enzyme Source Ontology, BTO_0002773)
Set type: tissue
Association: protein-tissue associations from automated text-mining of biomedical literature
Measurement: association by text-mining

Genes (127):
LDLRAD4, PLAG1, MFSD1, ACCS, TXNL4A, CRTC1, MAML2, XYLT1, ERBB2, TP53, HMGA2, WIF1, GLYR1, CREB3, CNTN6, ID1, S100P, ARID5B, CDKN2A, AR, PA2G4, KRT7, TPSG1, DENR, CREB3L4,
PIR, CD151, ITGA3, MET, MMP24, POLB, MMP15, MAP3K1, SGTA, TMEFF2, CASP14, RASSF1, CDH1, NFIB, SRPRA, CD44, KRT14, YARS1, BIRC5, DAPK1, DNASE2, SDC2, MIB1, LAMA3, EREG,
KRT20, BPIFA1, GMNN, ADAM9, MDM2, TP73, BSG, TNC, CCND1, ZEB2, CDK4, MYB, E2F1, EGFR, AKT3, TKT, MCM2, MMP9, EFNA1, AKT1, ITGB8, ITGB6, KRT5, PTEN, TGFB1,
NCOR1, SERPINB3, ITGB7, CASP8, KRT8, MAP1LC3B, MCM7, EVPL, ZEB1, APAF1, FGFR2, EPHA2, RB1, C1QBP, ATP2C1, ITGB4, FHIT, ADAM10, WT1, RUNX3, PIP, AGO2, NFKBIA, RXRA, GFAP,
KRT18, WNT1, CAT, MMD, MMP2, BECN1, MFGE8, ATR, NOTCH4, PYM1, MMP14, MMP7, MMUT, F10, CYGB, BMI1, LALBA, PTGS2, PC, STK11, CDK1, FN1, ANXA5, ERBB3, FGF2,
CCNB1, TWIST2
